CREM (cAMP responsive element modulator)
Homo sapiens, ChEA3 tissue library, endocrine glands

Content: genes co-expressed with the factor in samples of this tissue

Co-expressed genes (300):
VSNL1, RP11-731J8.1, RP11-165N19.2, RALYL, RP11-851M3.1, RPS24P6, RP11-58A11.2, ATP5PDP1, HSPE1P7, AC013429.5, OSTCP4, COX20P2, HMGB1P45, RPL27AP, TRMT112P3, PLPPR1, RP11-195C7.2, RPL7P30, RPL34P23, RP11-227H15.7, RP11-501C14.9, RPL12P39, PTPRVP, HSPD1P8, AC020983.5,
GLRXP3, CTD-2213F21.1, RPL21P3, RPL21P9, GPS2P1, RP11-591L14.1, RPL21P106, RPL29P7, RP5-1057J7.1, RP11-159H22.1, TPT1P10, RPL23AP11, RPS4XP20, RP11-80I15.1, RP3-405J10.2, RP11-64K12.1, HMGB1P30, HMGN2P11, RPS26P47, STAG3L4, AC094019.4, RP11-744D14.1, AC015977.5, RP11-214N15.5, HCRTR2,
RPL27AP8, A4GNT, NUDT2, TMEM14A, RP5-878I13.1, PRH1-PRR4, AC016577.1, RPS4XP4, RPL21P67, VDAC1P2, RP11-173A6.2, NUFIP1P1, RPL5P26, RP3-468K18.5, HNRNPA1P64, NPIPA3, SMIM18, RHOXF1P3, KIR2DP1, RPL6P9, RPL17P41, RP4-761I2.5, RP11-129H15.1, RP11-166N6.3, ALG1L10P,
RP11-734E19.1, OR4K3, RP11-38G5.3, SNRPEP3, AC105402.3, OR52A4P, RPL7AP57, RPL21P112, MMP21, BTF3P4, RPA2P3, DYNLL1P2, RP11-54D18.4, RP11-182N22.7, SLC9B1P3, AC009963.6, VDAC3P1, RP11-719L21.1, PPIAP10, AC007563.4, RP11-23B7.4, RP11-489C13.1, RPL37P25, RPS27P26, RP11-219I21.1,
RPL23AP89, C1DP5, GCSHP4, RP3-455H14.1, ALG1L11P, RPL21P116, RP11-445P17.5, RP11-93L14.1, RPL30P5, XXBAC-BPG34I8.3, RPL14P3, AC007899.3, SNRPEP5, PBK, RP1-6P5.2, CKS2, RPL31P35, ADIPOR1P2, BTF3P5, KRT18P61, EPCIP, PDCL3P1, PTTG3P, PKP4P1, RPL22P22,
RP11-395L14.17, CTB-2L9.1, PHB1P8, AC002069.5, RP1-49C23.1, RP11-363I22.3, CIB4, RPS20P21, RPSAP27, AC004066.2, GARIN2, HNRNPDP1, KIF4B, RP11-402L1.12, ZNF807P, AC010894.4, RP11-778J16.2, RP11-489M13.1, CROCCP1, AKNAD1, ATP6V0E1P2, GAPDHP27, HMGB2P1, RP11-611O2.2, RPL7L1P8,
RP1-273G13.2, HMGB2, RPL31P3, AC093107.7, ASB4, PLA2G1B, TBC1D3JP, RBISP2, OR4A49P, AC090602.2, RPS12P23, CHCHD2P3, HSPD1P3, RPL12P19, AC006116.13, RP11-295P9.2, PABPC1P8, GAPDHP69, FAM86MP, CTC-463N11.1, CCT5P2, RP11-697H10.1, RPS10P20, AC007618.3, RP11-3K24.2,
AC097711.1, RP6-218J18.2, RP11-490K7.1, ZKSCAN4, PIGFP1, RPS26P52, TMPRSS11A, S100Z, HMGB1P16, KLF3P1, RP11-597K23.1, KB-1247B1.1, RP4-566D2.1, OR7E125P, RP5-854E16.2, CDK1, VPS26AP1, RP11-484D2.3, RP11-730G20.2, RP11-114H23.3, RP11-810D13.1, CTD-3131K8.1, RPL21P2, PPIAP15, RPS27P14,
EIF4A2P1, RPL7P56, RP13-88F20.1, RPL7AP15, ARL6IP1P2, CHCHD2P6, CPO, RP11-54D18.2, AC013404.1, CTC-458A3.1, RP5-1174J21.2, DAQB-143M3.10, RP11-401E9.3, RPL34P26, RP11-332O19.2, RPL5P20, RAD1P1, LSM3P2, RPL21P65, ATP5PBP3, RP3-445O10.1, RP11-841C19.1, MED7, GPX6, TMEM237,
TPT1P6, CTD-2061E19.1, RP1-241P17.4, UQCR10, TMEM26, ECI2, TMSB15A, HNRNPA1P21, TEX56P, RP3-477M7.5, NACAP8, RP11-612J15.3, ADAM1A, RPS20P24, UBE2C, NACAP5, PSMC1P8, CTD-2193P3.1, SHOC1, TROAP, RPL36AP21, RPL23AP20, CTC-448F2.3, RPL23AP47, PRH1,
ATP5MC1P4, GS1-309P15.4, AC007238.1, RPS26P56, ATP5F1CP1, PDCL3P5, NT5DC4, TOMM20L, RPL15P18, NAT1, RUMY1, MAP2K4P1, TOX4P1, EIF4A1P2, NANOGP8, NDUFB5P1, SHCBP1L, RPL23AP55, CYP4A11, AC073072.7, RPL35P3, RPLP1P13, NCAPGP2, RPL23AP78, RPL7P46,
CDC42P3, RPSAP39, CAMK2N2, PGAM1P6, CTC-209L16.1, TIMCCP1, AC091654.7, ATP5PDP2, RP11-417L14.1, HNRNPA1P55, NF1P9, MXD3, RNF216P1, DNAJC19P9, NLRP13, RPL13AP23, RP11-512F24.1, MTND2P8, BCHE, EIF4A1P4, SETSIP, ART1, RP11-760D2.7, AC092651.1, NFU1
